Organism: Mus musculus
Source: singleCellBase
Tissue: Striatal

Markers, PMID 32681824 (2):
Cntnap4 Hs3st2

Cell type: Pv_th interneuron, Striatal
Papers: Cell Type-Specific Transcriptomics Reveals that Mutant Huntingtin Leads to Mitochondrial RNA Release and Neuronal Innate Immune Activation
